GO term: GTP 3',8'-cyclase activity
Species: Xenopus laevis
Database: Gene Ontology annotations
Description: Catalysis of the reaction: GTP=(8S)-3',8-cyclo-7,8-dihydroguanosine 5'-triphosphate.
Identifier: GO:0061798
Parent terms: is a carbon-carbon lyase activity
Aspect: molecular function
Evidence codes: IEA electronic annotation

Genes annotated directly (1):
- mocs1.L (molybdenum cofactor synthesis 1 L homeolog): enables, IEA
